offered
Homo sapiens, Harmonizome dataset GeneRIF Biological Term Annotations

Set type: biological term
Association: gene-biological term associations from literature-supported statements describing functions of genes
Measurement: association by literature curation

Genes (17):
F2 PAK1 CALB2 ANTXR1 AGER ABCA4 MAPT DUT GSTT1 TP53 FMR1 LRG1 AFP DICER1 APP TMIE APOE
